positive regulation of heterochromatin formation
Sus scrofa, Gene Ontology annotations

Any process that activates or increases the frequency, rate or extent of heterochromatin formation.

Identifier: GO:0031453
Synonyms: positive regulation of heterochromatin assembly; up regulation of heterochromatin formation; up-regulation of heterochromatin formation; upregulation of heterochromatin formation
Parent terms: is a regulation of heterochromatin formation; is a positive regulation of cellular component biogenesis; is a positive regulation of heterochromatin organization
Regulates: positively regulates heterochromatin formation
Aspect: biological process
Evidence codes: IEA electronic annotation

Genes annotated directly (1):
- CDK2 (cyclin dependent kinase 2): involved in, IEA
